Gene set: positive regulation of RNA polymerase II transcriptional preinitiation complex assembly (GO:0045899)
Species: Saccharomyces cerevisiae
Database: YeastEnrichr library GO Biological Process 2018
Set type: genes annotated to a Gene Ontology biological process

Genes (12):
DST1, ESS1, GCN4, POB3, RPT1, RPT2, RPT3, RPT4, RPT5, RPT6, SGF73, SPT16
